Organism: Homo sapiens
Source: GenCC gene-disease validity submissions

Genes (1):
- CYBB (cytochrome b-245 beta chain): limited (unknown, Labcorp Genetics (formerly Invitae)) PMID:17293536 PMID:21278736

Disease: X-linked Mendelian susceptibility to mycobacterial diseases due to CYBB deficiency
Identifier: MONDO:0010389
